Organism: Arabidopsis thaliana
Source: AGRIS AtRegNet (part 3 of 3)

DAP-seq targets, PMID 27203113, continued:
AT5G50230, AT5G50860, AT5G50930, AT5G50990, AT5G51140, AT5G51420, AT5G51440, AT5G51490, AT5G51500, AT5G51560, AT5G51590, AT5G51670, AT5G51800, AT5G51845, AT5G51920, AT5G52055, AT5G52130, AT5G52150, AT5G52355, AT5G52540, AT5G52880, AT5G53050, AT5G53080, AT5G53230, AT5G53260,
AT5G53270, AT5G53330, AT5G53451, AT5G53480, AT5G53486, AT5G53500, AT5G53620, AT5G53850, AT5G53905, AT5G53960, AT5G54040, AT5G54206, AT5G54240, AT5G54300, AT5G54400, AT5G54531, AT5G54585, AT5G54630, AT5G54661, AT5G54700, AT5G54720, AT5G54790, AT5G54855, AT5G54980, AT5G54990,
AT5G55010, AT5G55040, AT5G55070, AT5G55100, AT5G55180, AT5G55330, AT5G55350, AT5G55507, AT5G55570, AT5G55580, AT5G55610, AT5G55670, AT5G55855, AT5G55893, AT5G55970, AT5G56050, AT5G56100, AT5G56140, AT5G56220, AT5G56240, AT5G56560, AT5G56865, AT5G56880, AT5G56975, AT5G56980,
AT5G56990, AT5G57000, AT5G57070, AT5G57080, AT5G57120, AT5G57123, AT5G57170, AT5G57340, AT5G57391, AT5G57480, AT5G57510, AT5G57570, AT5G57700, AT5G57710, AT5G57770, AT5G57785, AT5G57830, AT5G58005, AT5G58090, AT5G58150, AT5G58375, AT5G58390, AT5G58400, AT5G58410, AT5G58480,
AT5G58520, AT5G58530, AT5G58660, AT5G58680, AT5G58720, AT5G58750, AT5G58900, AT5G59100, AT5G59140, AT5G59190, AT5G59210, AT5G59230, AT5G59250, AT5G59360, AT5G59385, AT5G59450, AT5G59732, AT5G59760, AT5G59945, AT5G59990, AT5G60080, AT5G60190, AT5G60250, AT5G60260, AT5G60430,
AT5G60460, AT5G60580, AT5G60615, AT5G60680, AT5G60710, AT5G60978, AT5G61050, AT5G61170, AT5G61280, AT5G61290, AT5G61330, AT5G61350, AT5G61390, AT5G61412, AT5G61495, AT5G61510, AT5G61560, AT5G61570, AT5G61710, AT5G61865, AT5G61890, AT5G61990, AT5G62140, AT5G62280, AT5G62330,
AT5G62350, AT5G62560, AT5G62580, AT5G62650, AT5G62660, AT5G62720, AT5G62770, AT5G62865, AT5G62890, AT5G62930, AT5G62960, AT5G63100, AT5G63170, AT5G63180, AT5G63190, AT5G63370, AT5G63380, AT5G63960, AT5G64090, AT5G64110, AT5G64160, AT5G64320, AT5G64430, AT5G64450, AT5G64550,
AT5G64552, AT5G64572, AT5G64640, AT5G64730, AT5G64950, AT5G65170, AT5G65205, AT5G65220, AT5G65290, AT5G65300, AT5G65530, AT5G65570, AT5G65590, AT5G65615, AT5G65650, AT5G65660, AT5G65760, AT5G65850, AT5G65860, AT5G65960, AT5G65990, AT5G66050, AT5G66150, AT5G66220, AT5G66240,
AT5G66420, AT5G66470, AT5G66500, AT5G66580, AT5G66607, AT5G66650, AT5G66710, AT5G66720, AT5G66755, AT5G66770, AT5G66790, AT5G66810, AT5G66815, AT5G66816, AT5G66840, AT5G66940, AT5G67000, AT5G67010, AT5G67020, AT5G67130, AT5G67170, AT5G67350, AT5G67411, AT5G67430, AT5G67490,
AT5G67550, AT5G67640, AT5MAT, ATA1, ATA27, ATAF1, ATARCA, AtATG18a, ATB' GAMMA, AtCDC48B, AtCDC48C, ATCHR12, ATCHX1, ATCHX5, ATCHX7, ATCSA-1, ATCSLB05, ATCSLC08, ATG12A, ATG18C, ATG18G, ATG6, ATG8G, ATG8H, ATGA2OX1,
ATGLR1.2, ATGP4, ATHAL3B, ATHB13, AtHB23, ATHXK4, ATI1, ATK1, ATK2, ATK3, ATL2, ATL5, ATL8, ATL9, ATM, ATMS1, ATPC1, ATPC2, ATPD, ATPMEPCRB, ATPMEPCRC, ATPMEPCRD, ATPXG2, ATR2, ATRER1C1,
AtRZ-1c, ATS1, ATS3, ATSAC1B, ATU2AF35A, ATVPS33, AUF1, AUF2, AUG1, AUX1, AVA-P2, AVP1, AXL, AXS2, AZG1, AZG2, AZI1, B73, BAG1, BAG3, BAM1, BAM5, BAP2, BASS2, BB,
BBD1, BBX12, BBX15, BBX16, BBX17, BBX18, BBX21, BBX30, BCA4, BCAT3, BCB, BCCP2, BEE1, BEH1, BEH4, BEL10, BETA-VPE, BG3, BGAL10, BGAL14, BGAL2, BGAL3, BGAL5, BGLU1, BGLU15,
BGLU16, BGLU17, BGLU19, BGLU25, BGLU28, BGLU29, BGLU3, BGLU36, BGLU45, BGLU47, BGLU6, BGLU8, BG_PPAP, bHLH093, BHLH100, BHLH32, bHLH38, BHLH92, BIL4, BIN2, BIP1, BKI1, BLH3, BLH4, BLH5,
BLH8, BME3, BMY3, BOP1, BOP2, BPA1, BPC5, BPC6, BPG2, BPM1, BRD4, BRG1, BRG3, BRIZ1, BRU6, BRXL4, BSK1, BSK10, BSK2, BSK3, BSK6, BSK7, BSK9, BT2, BT3,
BT5, BTI1, BTI2, BTI3, BUB3.1, BUBR1, BXL1, BXL2, bZIP1, bZIP2, BZIP25, BZIP34, bZIP5, bZIP7, BZO2H1, BZR1, C/VIF1, C/VIF2, C4H, CA1, CAC3, CAF1a, CAF1b, CAK1AT, CAK4,
CAM5, CAMBP25, Cand3, CAO, CARB, CASP1, CAT2, CAT3, CAT4, CAT5, CAT9, CAX2, CAX7, CB5-A, CBF1, CBSX5, CCB3, CCD1, CCD7, CCD8, CCP1, CCP2, CCP3, CCR1, CCR2,
CCR3, CCR4, CCT1, CDA1, CDC48C, CDEF1, CDF3, CDKC2, CDKD1;3, CDL1, CDR1, CDT1, CDT1B, CEG, CEJ1, CEL5, CEN2, CEP3, CER1, CER2, CER3, CER4, CESA1, CESA2, CESA5,
CESA6, CEV1, CGR3, CHAT, ChiC, CHLM, CHR1, CHR11, CHR17, CHX14, CHX16, CHX18, CHX21, CHX25, CHX26, CHX9, CIA2, CIB5, CID9, CINV1, CINV2, CIP7, CIP8, CIPK12, CIPK15,
CIPK22, CIPK25, CIPK4, CIPK5, CIPK9, CK1, CKL13, ckl4, CKX2, CKX4, CKX5, CLA1, CLC-A, CLC-C, CLC-D, CLC-E, CLC-F, CLC2, CLE10, CLE12, CLE14, CLE20, CLE25, CLE27, CLE41,
CLE43, CLE5, CLE6, CLE7, CLE8, CLE9, CLPB2, CLPS3, CLPS5, CLT1, CML41, CNGC18, CNGC4, CNI1, CNX7, COB, COBL11, COBL5, COL3, COL4, COL5, COL9, COPT1, COPT3, COQ3,
COR15A, COR15B, COR314-TM2, COR413-PM1, COR47, COX17, COX6B, CPI1, CPK16, CPK9, CPN20, Cpn60alpha2, Cpn60beta3, Cpn60beta4, CPSF30, CPSF73-II, cPT4, CRCK2, CRCK3, CRD1, CRF1, CRF10, CRF12, CRF2, CRF3,
CRF6, CRF7, CRF8, CRK10, CRK18, CRK19, CRK20, CRK31, CRK32, CRK39, CRK7, CRT1, CRU3, CRY2, CSD3, CSDP1, CSI1, CSLA02, CSLB06, CSLC04, CSLD4, CSLG1, CSP3, CSP41A, CSY3,
CTF18, CTL2, CTR1, CUC1, CUC2, CUC3, CUE1, CUL4, CWLP, CXE12, CXE13, CXE16, CXE18, CXE20, CXIP1, CYCB2;3, CYCB3;1, CYCD1;1, CYCD2;1, CYCD3;1, CYCD3;3, CYCP1;1, cycp3;1, CYCP3;2, CYCT1;3,
CYN, CYP51G2, CYP705A24, CYP705A4, CYP706A1, CYP707A1, CYP707A2, CYP708A2, CYP709B1, CYP709B2, CYP710A1, CYP710A2, CYP716A1, CYP71A16, CYP71A19, CYP71A20, CYP71B10, CYP71B21, CYP71B22, CYP71B32, CYP724A1, CYP72A15, CYP72C1, CYP735A1, CYP735A2,
CYP76C2, CYP76C4, CYP76C6, CYP77A4, CYP78A10, CYP78A5, CYP78A7, CYP78A9, CYP81D1, CYP81D2, CYP81D5, CYP81F2, CYP81F4, CYP82G1, CYP84A4, CYP86A1, CYP86A2, CYP86A4, CYP86C1, CYP90D1, CYP91A2, CYP94B1, CYP94B2, CYP94C1, CYP96A15,
CYP96A7, CYP98A3, CYSB, CYSD2, D27, DAA1, DAU2, DAW1, DCP5, DCP5-L, DDF1, ddf2, DEAR2, DEAR3, DEG1, delta-ADR, DELTA-TIP, DEP, DFB, DFR, DGK1, DGK7, DGL, DGL1, DGR2,
DGS1, DIC3, DIM1A, DIR5, DIS2, DJ1A, DJ1F, DL1D, DLAH, DML2, DMP1, DND1, DOF2, DOF2.4, DOF6, DOX1, DPA4, DPBF2, DPL1, DPMS3, DRH1, DRP3B, DRP4A, DRP5A, DRT100,
DRT102, DTX35, DUF2, DWF4, DXPS1, DYT1, E13L3, E2F3, EB1B, EB1C, ECI1, ECR1, ECS1, EDA10, EDA11, EDA18, EDA3, EDA36, EDA5, EDA9, EDE1, EDL3, EDM2, EER5, EFE,
EFR, EFS, EGL3, EHB1, EHD1, EHD2, EIF2, EIF2 GAMMA, eIF6A, ELC, ELF7, ELI3-2, ELIP2, ELO3, emb1138, emb1187, emb1381, EMB1467, emb1473, emb1692, EMB1789, emb1796, EMB1895, EMB1968, emb1997,
EMB2219, EMB2271, EMB2279, emb2411, EMB2421, emb2458, EMB25, EMB2729, EMB2730, emb2731, EMB2756, EMB2770, EMB3010, EMB3103, EMB3119, EMB3127, EMB3135, EMB3136, EME1A, EME1B, EMF1, ENODL1, ENODL14, ENODL15, ENODL16,
ENODL17, ENODL19, ENODL2, ENODL8, ENODL9, ERD1, ERD10, ERD3, ERD4, ERD5, ERD7, ERF-1, ERF11, ERF110, ERF13, ERF15, ERF38, ERF4, ERF53, ERF6, ERF7, ERF71, ERF8, ERF9, ERS2,
ESC, ESL1, ESP, ESP1, ESP3, ETC2, ETFBETA, ETP1, EXL4, EXL6, EXL7, EXLA2, EXLA3, EXO70D1, EXO70H7, EXO84B, EXP3, EXPA12, EXPA15, EXPA21, EXPA4, EXPA6, EXPA9, EXPB1, EXPB3,
EXT12, EXT13, EXT3, FAB1, FAB1A, FAB1D, FAC1, FAD2, FAD6, FAD8, FAR1, FAR5, FBA1, FBA2, FBA5, FBA8, FBH1, FBH2, FBH3, FBH4, FBW2, FCLY, FD3, FDM3, FER,
FER1, FER2, FH3, FH4, FH6, FH8, FIM1, FIP1, FIP1[V], FIP2, FKD1, FLA1, FLA10, FLA13, FLA15, FLA16, FLA17, FLA2, FLA20, FLA8, FLA9, FLC, FMN/FHY, FMO, FMO GS-OX4,
FOLT1, FP3, FPF1, FRA3, FRA8, FRB1, FRI, FRK1, FRS3, FRS5, FRS8, FRS9, FRUCT5, FSD1, FTRA1, FTSH1, FTSZ1-1, FU, FUS3, FUS9, FUT11, FVE, FY, FZL, G18E,
G2484-1, G3Pp1, G6PD2, G6PD5, GA20OX1, GA2OX6, GA3OX4, GAD2, GAD4, GAE1, GAE3, GAE5, GAE6, GAF1, GalAK, GALS1, GAMMA CAL1, GAMMA-TIP, GAMMA-VPE, GAMT1, GASA3, GATA11, GATA12, GATA14, GATA2,
GATA5, GATA7, GATA9, GATL10, GATL2, GATL3, GATL5, GATL7, GAUT1, GAUT11, GAUT15, GAUT6, GBF1, GBF2, GBF3, GBF6, GC2, GCL1, GCR1, GCS1, GDPD2, GDPD4, GDU1, GDU3, GDU4,
GDU5, GDU6, GEX3, GGP1, GGP3, GGR, GH3.1, GH3.17, GH3.3, GH3.4, GH9A1, GH9B1, GH9B18, GH9B7, GH9B8, GH9C2, GH9C3, GID1A, GID1B, GIK, GILP, GIP2, GK-1, GL3, GLCAK,
GlcNAc1pUT1, GlcNAc1pUT2, GLDH, GLIP1, GLIP2, GLK2, GLP9, GLR1.1, GLR2.2, GLR2.4, GLT1, GLX1, GLX2-1, GLX2-5, GLY3, GLYI8, GMD1, GNL2, GolS1, GolS3, GONST2, GORK, GOS12, GPAT4, GPAT6,
GPAT7, GPDHC1, GPP1, GPT1, GR1, GRF1, GRF10, GRF2, GRF3, GRF4, GRF5, GRF9, GRP14, GRP16, GRP2, GRP20, GRP23, GRP5, GRP7, GRP9, GRXS13, GSA1, GSL05, GSR2, GSTF10,
GSTU20, GSTU24, GSTU9, GT18, GTE2, GTE6, GTE7, GTG2, GTR2, GulLO2, GulLO6, GUN4, GUS1, GUS2, GYRA, H2AXA, HA3, HA5, HAE, HAF2, HAG1, HAI2, HAI3, HAM1, HAM2,
HAM3, HAP2, HAT14, HAT22, HAT9, HB-1, HB-2, HB-3, HB-8, HB16, HB18, HB24, HB25, HB30, HB33, HB34, HB4, HB40, HB5, HBP5, HBT, HCA2, HCD1, HCEF1, HCF107,
HCF136, HCF243, HD1, HDA6, HDG1, HDG11, HEB1, HEME2, HERK1, HGPT, HIPP22, HK3, HKL3, HKT1, HL, HLS1, HMT-1, HOG1, HOL2, HON4, HON5, HOS3-1, HPR, HPR3, HRS1,
HSFA3, HSFA7A, HSFB2A, HSL1, HSP17.4, HSP17.6II, HSP60-2, HSP70, HSPRO2, HST, HTA12, HTB2, HVA22A, HVA22D, HVA22E, HVA22H, HVA22K, HXK3, IAA29, IAA33, IAA5, IAA9, IAMT1, IBH1, IBR10,
IBR3, IBR5, ICK1, ICL, ICME-LIKE1, ICS2, IDD11, IDD12, IDD4, IDL2, IDL5, IKU2, ILL6, ILP1, ILR2, IMPA-1, IMS1, IMS2, IND, INVH, IPT2, IPT3, IPT6, IPT7, IPT8,
IPT9, IQD11, IQD12, iqd15, IQD19, iqd2, IQD20, iqd21, IQD23, IQD24, IQD3, iqd32, IRE1-1, IRE1A, IRT2, IRT3, IRX15-L, J20, JAC1, JAG, JAL22, JAR1, JAX1, JAZ1, JAZ12,
JAZ3, JAZ4, JAZ6, JKD, JMJD5, JP630, JR1, JRG21, KAI2, KAK, KAN, KAN3, KAT1, KAT2, KAT3, KAT5, KCO5, KCR2, KCS11, KDR, KDTA, KEA1, KEA6, KIN1, KIN2,
KLCR1, KNAT2, KNAT3, KNAT4, KNAT7, KNATM, KNU, KPHMT1, KT2, KUP6, LAC1, LAC10, LAC12, LAC16, LACS1, LACS3, LARP1a, LARP1b, LARP1c, LARP6a, LAS, LAX1, LBA1, LBD11, LBD20,
LBD25, LBD29, LBD33, LCR16, LCR25, LCR31, LCR4, LCR43, LCR68, LCR69, LDL1, LEA14, LEA4-5, LecRK-I.9, LECRKA4.2, LECRKA4.3, LFR, LGO, LGT8, LGT9, LHB1B2, LHCA4, LHCB4.1, LHCB4.2, LHT2,
LIF2, LOG1, LOG2, LOG3, LOG6, LOH1, LOH2, LON2, LOX4, LPLAT1, LPPbeta, LPPgamma, LPR1, LPR2, LRB3, LRL1, LRP1, LRX1, LRX2, LSF1, LSH10, LSH3, LSH6, LTA3, LTI30,
LTI65, LTI78, LTL1, LTP, LTP2, LTP4, LTP5, LTPG1, LTPG2, LUL3, LURE1.2, LYK2, LYK3, LYK4, LYM1, LYM3, LZF1, M10, MAC3A, MAC5C, MAG1, MAGO, MAKR5, MAKR6, MAM1,
MAMI, MAN1, MAN2, MAN5, MAP65-7, MAP65-8, MAP70-1, MAP70-2, MAPKKK14, MAPKKK15, MAPKKK16, MAPKKK18, MAPR4, MBAC1, MBD13, MBD7, MBP1, MC1, MC2, MC8, MCA1, MCM10, MCM4, MCM6, MCM9,
MCT1, MCT2, MDAR1, MDAR6, MDHAR, MDP40, MEE15, MEE16, MEE21, MEE23, MEE26, MEE27, MEE31, MEE32, MEE34, MEE38, MEE50, MEF18, MEF20, MEF9, MEI1, MEK1, MENG, MES10, MES3,
MES4, MES5, MES7, MES8, MES9, MGD1, MGL, MGP2, MGT10, MGT4, MGT7, MIA40, MIF1, MIF2, MIF3, MIND, MIPS3, MIR156a, MIR156c, MIR157a, MIR157c, MIR158b, MIR161, MIR165b, MIR166a,
MIR169b, MIR169e, MIR169f, MIR171b, MIR172b, MIR390a, MIR398a, MIR777, MIR779, MIR824, MIR844, MIR848, MIR868, MIRO1, MIRO2, MKK10, MKK6, MKK7, MKK9, ML3, MLO12, MLP28, MLP328, MMD1, MMP,
MMZ3, MOL1, MOR1, MORF1, MORF6, MOS2, MOT2, MP, MPK11, MPK12, MPK20, MPK4, MPK5, MRH2, MRPL11, MS5, MSBP1, mSFC1, MSH3, MSH6, MSH7, MSI2, MSL5, MSL9, MSR1,
MSR2, MSRB9, MSS1, MSS3, MTHFR1, MTHFR2, mtLPD2, MTM1, MTO1, MTO3, MUG8, MUM4, MUR1, MUR3, MUR4, MYB0, MYB100, MYB106, MYB112, MYB119, MYB13, MYB17, MYB22, MYB25, MYB26,
MYB28, MYB3, MYB31, MYB32, MYB33, MYB34, MYB39, MYB42, MYB45, MYB46, MYB47, MYB48, MYB52, MYB56, MYB57, MYB60, MYB61, MYB65, MYB73, MYB86, MYB87, MYB96, MYB98, MYBC1, MYBL2,
MYBR1, MYC2, MYC3, NAC003, NAC005, NAC027, NAC028, NAC032, NAC042, NAC046, NAC048, NAC050, NAC058, NAC060, NAC061, NAC062, NAC064, NAC069, NAC073, NAC074, NAC075, NAC083, NAC089, NAC100, NAC102,
NAC2, NAC3, NAD-ME2, NADP-ME1, NADP-ME4, NAGK, NAGS1, NAK, NAKR2, NAKR3, NANA, NAP57, NAS1, NAS2, NAS4, NATA1, NBP35, NBR1, NCED3, NCED5, NCED6, NCED9, NCRK, NDA1, NDB2,
NDL1, NDL2, NDP1, NEDD1, NEK3, NEK4, NEK6, NET1B, NF-YB2, NF-YB8, NF-YC7, NFC5, NFU3, NFU4, NFU5, NGA1, NGA2, NGA4, NHD1, NHL12, NHL2, NIA1, NIA2, NIC2, NIC3,
NIG, NIH, NIMIN-2, NIMIN1, NINJA, NIP4;2, NIP5;1, NIP6;1, NIT2, NKS1, NLP7, NodGS, NOV, NP3, NPC2, NPC3, NPC4, NPC5, NPL41, NPX1, NRAMP2, NRAMP3, NRAMP6, NRPB12, NRPB7,
NRPD7, NRS/ER, NRT1.1, NRT1.5, NRT1.6, NRT1.7, NRT1.8, NRT2.5, NRT2.7, NRT2:1, NSH3, NSI, NSN1, NSP1, NST1, NTL8, NTL9, NTMC2T4, NTRA, NTRC, NTT, NUA, NUDT11, NUDT18, NUDT21,
NUDX1, NUDX19, NUDX26, NUP1, NVL, NYE1, OASC, OBP1, OBP4, OCT5, OEP16-1, OFP1, OFP10, OFP12, OFP13, OFP14, OFP16, OFP4, OFP6, OFP7, OGG1, OHP, OLEO2, OLEO4, OMTF3,
OPCL1, OPR1, OPT1, OPT4, OPT8, ORC5, ORP4A, ORTHL, OSB3, OSM34, OTLD1, OXA1L, OXS2, OZS1, P1R1, P1R3, PA2, PAA1, PAB1, PAB3, PAB4, PAB8, PAC, PAD2, PAE2,
PAF1, PAG1, PAI2, PAL1, PAL2, PAL3, PAL4, PAN, PAO1, PAO3, PAP1, PAP15, PAP2, PAP22, PAP23, PAP25, PAP3, PAP8, PAR2, PARC6, PARVUS, PAT1, PBC1, PBC2, PBS3,
PCK1, PCR1, PCS1, PDC2, PDC3, PDCB4, PDE331, PDE338, PDF1.2, PDF1.4, PDF1.5, PDF2, PDIL1-3, PDIL1-4, PDLP1, PDLP8, PDV1, PDX1.1, PDX1.2, PELPK2, PEN2, PER64, PERK13, PERK15, PERK5,
PERK6, PERK8, PES2, PEX1, PEX11C, PEX11E, PEX12, PEX6, PEX7, PFA-DSP2, PFC1, PFD1, PFI, PFK2, PFK4, PFK5, PFK7, PFN2, PG1, PG2, PGA4, PGIP1, PGM, PGM2, PGPS2,
PGR7, PGSIP3, PGSIP8, PH1, PHB2, PHB4, PHO1, PHOT1, Phox1, PHR1, PHR2, PHS1, PHT4;2, PHT4;3, PHYB, PHYD, PI-4KBETA2, PIA1, PID, PIF4, PIF7, PIL5, PIL6, PIN3, PIN4,
PIN6, PIP1;4, PIP2E, PIP5K2, PIP5K6, PIRL1, PIRL8, PK1, PK3, PKP-BETA1, PKp3, PLA-I{beta]2, PLA-I{gamma}1, PLA2-BETA, PLA2A, PLAT2, PLAT3, PLC1, PLC5, PLDBETA1, PLDP2, PLE, PLP5, PLP8, PLP9,
PLPB, PLR1, Plsp2A, PMAT2, PME1, PME3, PME38, PME5, PME61, PMEPCRF, PMP, PMR6, PMT2, PnsB1, POLGAMMA2, POM1, PP2-A11, PP2-A2, PP2-A3, PP2-B15, PP2A-1, PP2C5, PP2C52, PP2CG1, PP7,
PPa4, PPC3, PPDK, pPLAIIIbeta, PPOX, PPT2, PPX1, PR5, PR5K, PRA1.B1, PRA1.B2, PRA1.B6, PRA1.E, PRA1.F4, PRA1.G1, PRA8, PRF3, PRF5, PRHA, PRK2A, PRK6, PRMT10, PRMT11, PRN, ProT3,
PRP2, PRP4, PRP40C, PRR5, PRXR1, PS1, PSAD-1, PSAT1, PSB27, PSB29, PSBO1, PSBP-1, PSBR, PSF2, PSY1, PSY1R, PTAC13, PTAC17, PTAC5, PTAC9, PTB1, PTL, PTP1, PTR1, PUB12,
PUB15, PUB18, PUB19, PUB22, PUB23, PUB38, PUB4, PUB9, PUM17, PUM20, PUM21, PUM24, PUM4, PUMP1, PUP14, PUP4, PUR5, PUR7, PUT2, PUT4, PWP2, PXY, PYL12, PYL2, PYL6,
PYL7, PYR1, PyrD, PYRD, QKY, QUA1, QUA3, QUL1, QWRF2, QWRF8, RAB11c, RAB18, RAB1C, RAB28, RAB6A, RAB8C, RABA1g, RABA3, RABA4E, RABA5E, RABB1a, RABB1C, RABC2A, RABH1a, RABH1d,
RABH1e, RAC3, RACK1C_AT, RAD23A, RAD23B, RAD4, RAD51B, RAD51D, RAD52-2, RAD9, RALF23, RALFL14, RALFL24, RALFL31, RALFL34, RAP2.1, RAP2.10, RAP2.6, RAP2.7, RAP2.9, RAS1, RAV1, RAV2, RBCS3B, RBE,
RBL3, RBL6, RBOHA, RBOHD, RBP31, RBP45B, RBP47C, RBP47C', RBR1, RCA, RCAR3, RCD1, RCF3, RCI2B, RCI3, RD2, RD21A, RD22, RDUF2, RECQ4A, RECQL2, RecQl3, REF6, REN1, REP,
REV, RFC2, RFC3, RFR1, RGA1, RGF4, RGF6, RGL3, RGP1, RGP5, RHA1, RHA1A, RHA2A, RHA2B, RHA3A, RHA3B, RHC2A, RHD2, RHL1, RHON1, RHS16, RHS17, RHS6, RIC3, RIC6,
RIC7, RIE1, RIN3, RING1, RK3, RKF3, RKL1, RKP, RL6, RLK, RLK1, RLK4, RLK902, RLM3, RLP13, RLP15, RLP26, RLP32, RLP33, RLP34, RLP36, RMA1, RNS1, ROC3, ROC5,
ROC7, ROF1, ROH1, ROL5, ROPGAP3, ROPGEF1, ROPGEF4, ROS3, RP1, RP2, RPA32B, RPB5C, RPI2, RPK1, RPL, RPL15, RPL3B, RPP27, RPS1, RPS15, RPS2, RPS28, RPT1A, RPT2, RPT2b,
RR1, RR23, RRP4, RRP41, RS31, RS31a, RSH4, RSW10, RSW3, RSZ22, RTE1, RTFL1, RTFL15, RTFL19, RTNLB13, RTNLB3, RUB3, RUP1, RUP2, RUS5, SADHU10-1, SADHU7-1, SAHH2, SAM-2, SAR1,
SAUR21, SAUR28, SAUR9, SBI1, SBT1.3, SBT3.3, SBT3.5, SBT4.12, SBT4.13, SC3, SCAMP2, SCL8, SCN1, SCO3, SCPL11, SCPL12, scpl18, scpl20, scpl23, scpl25, SCPL32, scpl35, scpl48, SCPL49, SCRL11,
SCRL20, SCRL23, SD1-29, SDF2, SDH2-1, SDP6, SDS, SEC8, SEP4, SERAT1;1, SERPIN1, SETH5, SETH6, SFC, SFGH, SFR2, SGP2, SGR5, SGT, SGT1A, SHH2, SHI, SHM4, SHOC1, SHR,
SHS1, SHV3, SHY2, SIB1, SIEL, SIG2, SIM, SIP1, SIP2, SIP3, SIRB, SK1, SK13, SK32, SK41, SK6, SKIP2, sks10, sks11, sks12, sks13, sks15, sks17, sks3, sks5,
SKS6, SKU5, SLAH2, SLD2, SLK1, SLO2, SLOMO, SLP2, SLP3, SLY1, SLY2, SMT1, SMT2, SMT3, SNC1, SNF7.2, SNOR77, SNRK2-8, SOB3, SOL1, SOS1, SOS5, SOT12, SP1L2, SP1L5,
SPA3, SPCH, SPD1, SPDS3, SPHK2, SPIK, SPK1, SPL1, SPL12, SPL8, SPL9, SPPL2, SPPL3, SPPL4, SPS2, SPS2F, SPT16, SPX4, SQE3, SQE6, SQP2, SR1, SRC2, SRF5, SRF6,
SRF7, SRO1, SRO5, SRP3, SRPK4, SRS3, SRS6, SRS7, SS2, SS3, SSI2, SSL2, SSP5, ST2A, STH, STN8, STO, STOMAGEN, STP1, STP12, STP4, STP6, STR16, STT3A, STY1,
STY2, STZ, SUC1, SUC5, SUC6, SUC9, SUE4, SULTR1;2, SULTR1;3, SULTR3;1, SULTR3;2, SULTR3;4, SUMO3, SUN1, SUN2, SUS1, SUVH7, SUVR2, SUVR4, SVB, SVL2, SVL4, SVL5, SVR7, SWEET10,
SWEET13, SWEET9, SWI3B, SYD, SYP111, SYP125, SYP21, SYP32, SYTC, SYTD, TAF12, TAF13, TAF15b, TAF2, TAF8, TAG1, TAP38, TAS3b, TBL13, TBL16, TBL19, TBL2, TBL20, TBL23, TBL24,
TBL27, TBL28, TBL33, TBL38, TBL41, TBL45, TBL5, TBL7, TBL8, TCP1, TCP11, TCP14, TCP15, TCP17, TCP4, TCP8, TCP9, TDR1, TED4, TEL1, TEL2, TEM1, TET13, TET14, TET15,
TET9, TFIIB, TGA1, TGA3, TGA7, TGG3, TH9, THFS, THH1, THM1, THO5, TIC, Tic20-II, TIL, TIM44-1, TIM44-2, TIM50, TINY2, TIP, TIP2;2, TIP3;1, TIP4;1, TKPR2, TLP-3, TLP11,
TLP2, TLP5, TLP7, TLP8, TMAC2, TMM, TMN6, TMT1, TMT2, tny, Toc90, TOE3, TOM2A, TOM3, TOM6, TOR, TPK4, TPLATE, TPPB, TPPE, TPPG, TPPH, TPPI, TPR12, TPR3,
TPS03, TPS10, TPS11, TPS21, TPX1, TRFL2, TRIP-1, TRM10, TRM11, TRM13, TRM14, TRM15, TRM21, TRM22, TRM25, TRM27, TRM33, TRM4, TRM82, TRM9, TRP1, TRS120, TRX-M4, TRX5, TSB2,
TSD2, TSK, TSL, TT4, TT5, TT7, TT8, TTG2, TTL1, TTL3, TTN1, TTR1, TUA5, U2AF35B, UBC10, UBC12, UBC13, UBC6, UBC9, UBL5, UBP1A, UBP25, UBP27, UBQ10, UCC3,
UCH1, UCN, UCP5, UDG4, UGT71B6, UGT71C2, UGT71C4, UGT72B3, UGT72E2, UGT73B1, UGT73B3, UGT74D1, UGT76E1, UGT78D1, UGT78D2, UGT78D3, UGT84A2, UGT84A3, UGT85A4, UGT87A2, UGT89B1, UKL2, ULT2, UMAMIT11, UMAMIT16-psi,
UMAMIT17, UMAMIT20, UMAMIT21, UMAMIT26, UMAMIT28, UMAMIT29, UMAMIT30, UMAMIT31, UMAMIT32, UMAMIT44, UMAMIT7, UNE10, UNE17, UNE4, UNE7, UNG, UPL5, UPM1, UPS4, URH1, URO, USP, USPL1, UTR1, UVR8,
UXS1, UXS4, VAB2, VAMP713, VAMP723, VAMP726, VAP27-2, VEL1, VEP1, VFB1, VFB3, VGT1, VHA-A, VHA-A1, VIM1, VIM5, VIP2, VLN4, VOZ1, VPS11, VPS2.1, VPS24.2, VPS35C, VPS46.2, VTC2,
WAG1, WAG2, WAKL3, WAVE2, WAVH1, WAVH2, WCRKC1, WDR5a, WEB1, WES1, WIN1, WIP3, WIP4, WOL, WOX1, WOX12, WOX13, WRKY10, WRKY11, WRKY14, WRKY15, WRKY18, WRKY22, WRKY23, WRKY26,
WRKY27, WRKY28, WRKY29, WRKY3, WRKY30, WRKY4, WRKY45, WRKY47, WRKY49, WRKY54, WRKY57, WRKY58, WRKY6, WRKY65, WRKY8, WSD1, WUS, WVD2, XBAT33, XEG113, XERICO, XIA, XIB, XIP1, XLG2,
XRCC3, XRN3, XSP1, XT1, XT2, XTH20, XTH24, XTH30, XTH31, XTH32, XTH6, XTH7, XTH8, XXT3, XXT5, XYL1, Y14, YAB3, YAB5, YAO, YCF37, YKT61, YLMG1-1, YLS2, YUC1,
YUC11, YUC2, YUC4, YUC5, YUC6, YUC7, ZAP1, ZAT6, ZCF61, ZEU1, ZF1, ZF14, ZFP3, ZFP5, ZFP7, ZFP8, ZIFL1, ZIP1, ZIP11, ZIP3, ZIP4, ZIP5, ZKT, ZPR3, ZW18,
ZYP1b

Transcription factor: AT5G52020
